Organism: Xenopus laevis
Source: Alliance of Genome Resources disease annotations
Evidence codes: IEA electronic annotation

Associated genes (7):
- aifm1.L (apoptosis inducing factor, mitochondria associated 1 L homeolog): marker via orthology, IEA based on AIFM1 (Hsa)
- slc25a4.L (solute carrier family 25 member 4 L homeolog): implicated via orthology, IEA based on SLC25A4 (Hsa)
- slc25a4.S (solute carrier family 25 member 4 S homeolog): implicated via orthology, IEA based on SLC25A4 (Hsa)
- tnf.L (tumor necrosis factor L homeolog): marker via orthology, IEA based on TNF (Hsa)
- tnf.S (tumor necrosis factor S homeolog): marker via orthology, IEA based on TNF (Hsa)
- trpc5.L (transient receptor potential cation channel, subfamily C, member 5 L homeolog): marker via orthology, IEA based on TRPC5 (Hsa)
- trpc5.S (transient receptor potential cation channel, subfamily C, member 5 S homeolog): marker via orthology, IEA based on TRPC5 (Hsa)

Disease: dilated cardiomyopathy 1H
A dilated cardiomyopathy that has material basis in variation in the chromosome region 2q14-q22.
Identifier: DOID:0110429
Synonyms: CMD1H; dilated cardiomyopathy with conduction defect
Parent terms: is a monogenic disease; is a dilated cardiomyopathy
